Microphthalmia syndromic 10
Homo sapiens, Enrichr library Rare Diseases AutoRIF Gene Lists

Set type: genes associated with a disease
Resource: https://amp.pharm.mssm.edu/geneshot/

Genes (17):
GCNT2, FZD5, SRY, SOX2, LHX2, RAX, SHH, ZIC2, PEX2, TFAP2A, ZFHX4, PAH, TFAP2C, OTX2, PAX2, SALL1, GDF6
